Organism: Drosophila melanogaster
Source: FlyBase phenotype annotations (phenotypic class, or the anatomical structure affected)

Genes whose perturbation gives this phenotype (3):
- sim (single-minded): sim<2> PMID:1997208
- sli (slit): sli<2> PMID:1997208
- oc (ocelliless): oc<9> PMID:1997208

Phenotype: larval dorsal VUM motor neuron of abdominal 7 neuromere
Larval dorsal VUM motor neuron with its soma in the abdominal 7 neuromere. It forms type II synapses to a muscle cell of abdominal 7 dorsal acute muscle 3 and a muscle cell of abdominal 7 dorsal oblique muscle 5 and a muscle cell of abdominal 7 dorsal oblique muscle 4 and a muscle cell of abdominal 7 dorsal acute muscle 2 and a muscle cell of abdominal 7 dorsal oblique muscle 1 and a muscle cell of abdominal 7 dorsal transverse muscle 1 and a muscle cell of abdominal 7 lateral longitudinal muscle 1 and a muscle cell of abdominal 7 dorsal oblique muscle 2 and a muscle cell of abdominal 7 dorsal oblique muscle 3 and a muscle cell of abdominal 7 dorsal acute muscle 1.
Identifier: FBbt:00002246
Synonyms: A7 A1-7 MNISN-II; A7 dorsal VUM MN; abdominal 7 A1-7 MNISN-II; abdominal 7 dorsal VUM MN; abdominal 7 dorsal VUM motor neuron; abdominal 7 VUM1 neuron
Parent terms: is a larval abdominal 7 neuron; is a larval A1-7-innervating dorsal VUM motor neuron
